Organism: Homo sapiens
Source: Rat Genome Database disease ontology annotations
Evidence codes: EXP inferred from experiment; IAGP association of genotype and phenotype

Genes annotated directly (1):
- RUNX2 (RUNX family transcription factor 2): EXP from CTD; IAGP from OMIM; IAGP from ClinVar PMID:10521292; 6 more

Disease: metaphyseal dysplasia-maxillary hypoplasia-brachydactyly syndrome
An osteochondrodysplasia characterized by metaphyseal flaring of long bones, enlargement of the medial halves of the clavicles, maxillary hypoplasia, variable brachydactyly, and dystrophic teeth that has material basis in heterozygous duplication of the RUNX2 gene on chromosome 6p21.1.
Identifier: DOID:0111513
Synonyms: MDMHB; METAPHYSEAL DYSPLASIA AND MAXILLARY HYPOPLASIA WITH OR WITHOUT BRACHYDACTYLY; metaphyseal dysplasia, maxillary hypoplasia, brachydactyly; metaphyseal dysplasia with maxillary hypoplasia and brachydactyly; metaphyseal dysplasia with maxillary hypoplasia with or without brachydactyly
Parent terms: is a brachydactyly; is a autosomal dominant disease; is a osteochondrodysplasia; is a Facies
